RNA export from nucleus
Dictyostelium discoideum, Gene Ontology annotations

The directed movement of RNA from the nucleus to the cytoplasm.

Identifier: GO:0006405
Synonyms: RNA export from cell nucleus; RNA export out of nucleus; RNA transport from nucleus to cytoplasm; RNA-nucleus export
Parent terms: is a RNA transport; is a nuclear export
Child terms with annotated genes: mRNA export from nucleus (34); snRNA export from nucleus (1); tRNA export from nucleus (1)
Aspect: biological process
Evidence codes: IBA biological aspect of ancestor; ISS sequence or structural similarity

Genes annotated directly (2):
- DDB_G0286455 (hypothetical protein): acts upstream of or within, ISS
- nup62 (nuclear pore protein): acts upstream of or within, ISS | involved in, IBA

Genes annotated directly: involved in, IBA (7):
DDB_G0272200, DDB_G0272294, DDB_G0274915, nup155, nup98, rae1, xpo5

Further genes annotated to more specific terms (35):
DDB_G0267642, DDB_G0267918, DDB_G0269502, DDB_G0274327, DDB_G0274789, DDB_G0276031, DDB_G0278851, DDB_G0279039, DDB_G0279367, DDB_G0279663, DDB_G0284241, DDB_G0285361, DDB_G0285363, DDB_G0287633, DDB_G0288073, DDB_G0288355, DDB_G0289573, DDB_G0292662, DDB_G0293534, DDB_G0293878, helC, ncbp1, ncbp2, nup107, nup133,
nup85, nup93, prmt1, ranA, ranB, thoc1, thoc2, thoc6, thoc7, xpot
